# Proventriculus

Organism: Homo sapiens
Source: Enrichr library Jensen TISSUES
Set type: genes or proteins expressed in a tissue or cell type
Resource: http://tissues.jensenlab.org/

Genes (11):
ANKMY1 FBF1 GAST GGA1 GHRL GHSR GRP MLNR NTS PPY SST
